MP_MACROPHTHALMIA
Mus musculus, MSigDB 2026.2.Mm, Mammalian Phenotype Ontology

increased average size of the eyes

Exact source: MP:0001296

Members (9):
- Col4a1 (collagen, type IV, alpha 1)
- Col4a2 (collagen, type IV, alpha 2)
- Mmp14 (matrix metallopeptidase 14 (membrane-inserted))
- Ids (iduronate 2-sulfatase)
- Lmx1b (LIM homeobox transcription factor 1 beta)
- Ednra (endothelin receptor type A)
- Bmp4 (bone morphogenetic protein 4)
- Vps45 (vacuolar protein sorting 45)
- Pitx2 (paired-like homeodomain transcription factor 2)
